Organism: Homo sapiens
Source: Harmonizome
Sets of proteins targeted by drugs by manual literature curation

Fructose-1,6-Diphosphate: PKLR, SLCO2A1
4'-Deoxy-4'-Acetylyamino-Pyridoxal-5'-Phosphate: GOT2
4-{3-CHLORO-4-[3-(2,4-DICHLORO-BENZOYL)-UREIDO]-PHENOXY}-BUTYRIC ACID: PYGM
(2S) N-ACETYL-L-ALANYL-ALPHAL-PHENYLALANYL-CHLOROETHYLKETONE: CTRB1
1-METHYL-3-TRIFLUOROMETHYL-1H-THIENO[2,3-C]PYRAZOLE-5-CARBOXYLIC ACID (2-MERCAPTO-ETHYL)-AMIDE: CASP1
5-CHLORO-N-(2-(4-(2-OXOPYRIDIN-1(2H)-YL)BENZAMIDO)ETHYL)THIOPHENE-2-CARBOXAMIDE: F10
N-(4-AMINO-5-CYANO-6-ETHOXYPYRIDIN-2-YL)-2-(4-BROMO-2,5-DIMETHOXYPHENYL)ACETAMIDE: MAPK8, MAPK8IP1
2-Amino-3-Hydroxy-3-Phosphonooxy-Propionic Acid: ARSA
1-Benzyl-5-Methoxy-2-Methyl-1h-Indol-3-Yl)-Acetic Acid: PLA2G2A
Uridine-Diphosphate-N-Acetylgalactosamine: ABO, EXTL2, GALE, UAP1
Coproporphyrin Iii: UROD
  A coproporphyrin that has formula C36H38N4O8. (Chemical Entities of Biological Interest Ontology, CHEBI_27609)
(5R)-N,N-DIETHYL-5-METHYL-2-[(THIOPHEN-2-YLCARBONYL)AMINO]-4,5,6,7-TETRAHYDRO-1-BENZOTHIOPHENE-3-CARBOXAMIDE: KIF11
Interferon alfacon-1: IFNAR1, IFNAR2
Glucose-Uridine-C1,5'-Diphosphate: GALE
3'-Phosphate-Adenosine-5'-Diphosphate: RNASE1
N-(5-chloro-1,3-benzodioxol-4-yl)-6-methoxy-7-(3-piperidin-1-ylpropoxy)quinazolin-4-amine: EPHB4
(Z,Z)-4-Hydroxy-N,N,N-Trimethyl-10-Oxo-7-[(1-Oxo-9-Octadecenyl)Oxy]-3,5,9-Trioxa-4-Phosphaheptacos-18-En-1-Aminium-4-Oxide: PITPNA
3'-Azido-3'-Deoxythymidine-5'-Diphosphate: NME1
4-[(3-CHLORO-4-{[(2R)-3,3,3-TRIFLUORO-2-HYDROXY-2-METHYLPROPANOYL]AMINO}PHENYL)SULFONYL]-N,N-DIMETHYLBENZAMIDE: PDK1
L-alanyl-N-[(1S,2R)-1-benzyl-2-hydroxypropyl]-L-alaninamide: KLK7
3-(Oxalyl-Amino)-Naphthalene-2-Carboxylic Acid: PTPN1
4-[4-(4-methoxyphenyl)-5-methyl-1H-pyrazol-3-yl]benzene-1,3-diol: PDK4
(2S)-1-AMINO-3-[(5-NITROQUINOLIN-8-YL)AMINO]PROPAN-2-OL: CHEK1
5-Chloro-6-[(2-Iminopyrrolidin-1-Yl)Methyl]Pyrimidine-2,4(1h,3h)-Dione: TYMP
Bis(5-Amidino-Benzimidazolyl)Methanone Zinc: PRSS1
(11S)-8-CHLORO-11-[1-(METHYLSULFONYL)PIPERIDIN-4-YL]-6-PIPERAZIN-1-YL-11H-BENZO[5,6]CYCLOHEPTA[1,2-B]PYRIDINE: FNTA, FNTB
{4-[2-Acetylamino-2-(3-Carbamoyl-2-Cyclohexylmethoxy-6,7,8,9-Tetrahydro-5h-Benzocyclohepten-5ylcarbamoyl)-Ethyl]-2-Phosphono-Phenyl}-Phosphonic Acid: LCK
Dimethyl Propionate Ester Heme: CYB5A
(5S)-5-(2-amino-2-oxoethyl)-4-oxo-N-[(3-oxo-3,4-dihydro-2H-1,4-benzoxazin-6-yl)methyl]-3,4,5,6,7,8-hexahydro[1]benzothieno[2,3-d]pyrimidine-2-carboxamide: MMP8
Tetrafluoroaluminate Ion: ATP2A1, CMPK1, GNAI1, GNAT1, MYH11, MYH14

Collection: DrugBank Drug Targets
